Disease: BASAN syndrome
Species: Homo sapiens
Database: Rat Genome Database disease ontology annotations
Description: An ectodermal dysplasia that is characterized by neonatal blisters and milia and congenital absence of dermatoglyphics on the hands and feet.
Identifier: DOID:0080725
Synonyms: ADERMATOGLYPHIA WITH CONGENITAL FACIAL MILIA AND ACRAL BLISTERS, DIGITAL CONTRACTURES, AND NAIL ABNORMALITIES; ECTODERMAL DYSPLASIA, ABSENT DERMATOGLYPHIC PATTERN, CHANGES IN NAILS, AND SIMIAN CREASE; ectodermal dysplasia, absent dermatoglyphics
Parent terms: is a ectodermal dysplasia; is a Malformed Nails
Evidence codes: EXP inferred from experiment; IAGP association of genotype and phenotype

Genes annotated directly (1):
- SMARCAD1 (SNF2 related chromatin remodeling ATPase with DExD box 1): EXP from CTD; IAGP from ClinVar; IAGP from OMIM; 1 more
